Organism: Homo sapiens
Source: ChEA3 tissue library, cervix
Content: genes co-expressed with the factor in samples of this tissue

Co-expressed genes (300):
FOS, KRT17P1, KRT17P2, RP11-342F17.1, ATF3, EIF1, DUSP1, MCL1, IER2, CCN2, CCN1, ZC3H12A, NR4A1, WDR82P2, VMP1, DUSP2, TRA2B, ORM2, EGR1, PPP1R10, NCOA7, RP11-288K12.1, PRSS12, CSRNP1, DPPA5P4,
SRSF6, JUN, GAPDHP51, MIDEAS, EGR2, EGR3, RP11-253M7.3, SLC25A6P3, NFE2L3, GPR179, AKR7A2P1, DUSP5, CCNL1, RP1-224A6.8, UBE2V2P4, BRD2, TBC1D10C, AC069213.4, RP5-1115A15.2, KLF2, FNTAP1, SLC20A1, AC002984.2, MUS81, DHRS2,
BPIFA3, RP3-405J10.2, RP11-295B17.6, BTG2, AKNA, SNRPCP4, RP5-979D14.1, WEE1, LONRF3, GSTM3P2, TRAF4, SESN2, ZBTB8OSP1, EXOSC6, CFAP100, ANGPTL7, ARMC5, NR4A3, RP11-39E3.5, ACAP1, ZFAND5, DPPA5P2, AC018463.4, AEN, PLEKHG2,
CICP5, SLFN12, TMPRSS9, RGS16, RP11-451F14.1, RBPMSLP, CSRP1, NTF6A, ATAD3B, RP11-113K21.1, RP11-224O19.4, RP11-170L3.4, RP11-193I22.2, ZCCHC8, SPACA4, EIF5AP3, MST1, INTS6, SLC7A5P1, RP11-801G16.2, RP11-564A8.8, SLC38A2, RP11-94P14.1, RP11-340C20.3, PCF11,
TGIF1, MTCO1P29, RP11-2H8.4, RP11-468E2.2, CHP2, LRRC41, RPL27P12, SMG1P2, THADA, DPRXP5, RP11-592P9.3, JUNB, RAD51AP1P1, SNX32, RP11-1174L13.2, MTND1P34, SOCS3, CHAC1, RGMA, ATP5PBP1, SRSF7, CSPG4P12, RP11-30L15.4, SLC25A25, FKRP,
NFKBIZ, RP11-210K20.6, BEST1, ABHD14A-ACY1, ZNF324, SZT2, EPPK1, RPL17P40, FAM53C, RPS20P15, RP11-491H9.3, ATCAY, RP4-728D4.3, HES1, MARCKSL1P1, XBP1, PLK3, KCNJ12, NDUFA8P1, RP11-452G18.1, NCAPGP1, NABP1, YBX3, AC010240.2, AC005363.9,
NDUFB5P2, SLFNL1, SLC25A45, GGCX, TRNT1, ZBTB48, C11orf40, MED17, PRMT1P1, GABPB1, AC012362.3, ERVFRD-1, RP1-34B20.21, TRIM11, RP11-293A21.2, RP11-180P8.4, MPV17L, RP11-211A18.2, RP11-526D8.11, RP4-566D2.1, H4C8, KANSL2, HCRTR1, SLC27A1, AC007679.4,
MDM4, ZNF7, RP11-184B22.2, IRF1, FBXL9P, TVP23C, RP11-116B19.2, AC002553.4, AL049758.2, RP11-958N24.1, SPRYD4, RP1-315G1.1, C22orf15, CFAP69, RP11-182I10.2, REC8, RPS2P39, MTO1, RPL23AP40, HEATR9, C4B_2, LAMC3, TUBB4BP2, UBE2V2P3, NR4A2,
ERVW-1, RP11-109P14.8, ZNF471, ANKS3, NRDE2, DDIT3, FAM86B3P, RP3-339A18.3, RP11-638I2.10, RP11-467P22.5, SACK1E, IFRD1, RRP12, SMG1P4, HNRNPMP1, RP11-829H16.5, H3C8, CARD9, ATP6V1G1P6, SRMP2, MTCO3P19, GARIN5B, RPL7P4, KRT8P9, PPRC1,
HSPE1P27, STK11, CYCSP2, ADAM32, TTC19, STAG3L3, CES3, PTCD1, MAP3K12, RP11-351O1.3, ZBTB12BP, NOP56, RGPD5, TOP3A, CHRD, RP11-317F20.2, H1-8, AACS, HERPUD1, FAAP100, SAMD11P1, AC109344.1, RP11-793H13.12, STAG3L5P, VDAC1P4,
PDHA1P1, FGF13, SH3TC1, SFXN2, H3C4, GGNBP1, RPL23AP23, WTIP, PLEKHG4, C4A, RP11-646I6.3, FCRL5, ST13P21, RP11-1212A22.1, RP11-475E11.2, SFXN5, ABHD17AP3, EIF4A1P8, INTS11, DUTP2, LSMEM2, GAPDHP61, RP11-109N23.1, RPL12P31, SLC9A3P2,
PHB1P12, HES4, RP11-176H8.1, CHRNA7, APBA3, AP000769.1, ADM2, RP11-22B10.3, TSPYL6, RP11-345I18.4, NUP210L, KCNJ14, RP11-1H8.4, TRIB3, KCTD4, RP11-346C16.2, TMEM44, RXFP4, SMG1P3, RP11-556O9.4, RP11-39E3.4, SPG11, MORN1, AGO3, ERN1

Transcription factor: FOSB (FosB proto-oncogene, AP-1 transcription factor subunit)
